GO term: plasma membrane acetate transport
Species: Escherichia coli K-12
Database: Gene Ontology annotations
Description: The directed movement of acetate across a plasma membrane.
Identifier: GO:0006847
Parent terms: is a acetate transmembrane transport
Aspect: biological process
Evidence codes: IBA biological aspect of ancestor; IDA direct assay

Genes annotated directly (1):
- actP (acetate/glycolate:cation symporter): acts upstream of or within, IDA PMID:14563880 | involved in, IBA
